# Chordata

Organism: Gallus gallus
Source: miEAA, MirGeneDB node family precursor

microRNAs (4):
- gga-mir-135a-1
- gga-mir-135a-2
- gga-mir-135a-3
- gga-mir-217
